# Highly expressed in Erythroblast derived

Organism: Homo sapiens
Source: miEAA, Cellular miRNAome Highly expressed mature

microRNAs (5):
- hsa-miR-146b-5p
- hsa-miR-181a-5p
- hsa-miR-191-5p
- hsa-miR-486-5p
- hsa-miR-92a-3p
